chromosomal instability
Mus musculus (genes given as human orthologs), Harmonizome dataset MPO Gene-Phenotype Associations

abnormalities of DNA metabolism, DNA repair, cell-cycle governance, or control of apoptosis that increase the probability that whole chromosomes or pieces of chromosomes are gained or lost during cell division, resulting in an imbalance in the number of chromosomes per cell (aneuploidy) and an enhanced rate of loss of heterozygosity (Mammalian Phenotype Ontology, MP_0008866)

Link: http://www.informatics.jax.org/searches/Phat.cgi?id=MP:0008866
Set type: phenotype
Association: gene-phenotype associations from phenotyping studies of knockout mice
Measurement: association by various assays depending on phenotype

Genes (136):
ADAR, AICDA, ALDH18A1, AMOTL1, AMPD3, ANXA7, ASXL1, ASZ1, ATAD5, ATM, ATR, AURKA, BBX, BLM, BRCA2, BUB1, BUB1B, CCDC137, CDCA8, CDK5RAP2, CENPE, CHFR, COPS5, CPAP, CTC1,
CTCF, CUL4A, DCLRE1C, DHRS2, DLG4, DNA2, DSCC1, DUSP4, DYNLL1, EEF1A2, EPS15, ESCO1, ESCO2, EXO1, FAHD2B, FAM107B, FANCA, FANCC, FANCG, FOXN1, FUS, GRIN1, H2AX, HMGB1, HUS1,
IRF1, KAZN, KIF21B, LATS2, LIG1, LIG4, LSM10, LSM11, MAB21L4, MAD2L1, MAD2L2, MAP2K2, MARCHF5, MBD1, MCM2, MCM3, MCM4, MCM6, MCM7, MCM8, MCM9, MCPH1, MDC1, MED22, MET,
MIR155, MRE11, MUS81, MYC, MYSM1, NABP2, NBN, NEK7, NHEJ1, NPM1, PARP1, PARP2, PDS5B, PINX1, PLIN2, PLXNB2, PMS2, PNPO, POLB, POLQ, POLR3F, PRMT1, PRMT7, RAD18, RAG1,
RCOR2, RECQL, RECQL4, RETREG3, REV3L, RGCC, RNF10, RNF168, RNF8, RPA1, RPGRIP1L, SCIMP, SGO1, SIRT6, SLX1A, SLX4, SMARCAL1, SMC1A, SMC3, TERC, TERT, THEMIS2, TP53, TP53BP1, TP63,
TREX1, TRIM66, TYR, UIMC1, USP1, USP44, VCF1, XRCC2, XRCC4, XRCC5, ZC3HC1
